Organism: Macaca mulatta
Source: Gene Ontology annotations
Aspect: biological process
Evidence codes: IEA electronic annotation; ISS sequence or structural similarity

Genes annotated directly (1):
- CHI3L1 (chitinase 3 like 1): involved in, ISS

Genes annotated directly: involved in, IEA (47):
HAS2 TNFRSF21 ZFAND6 GPER1 CRHBP ERBIN BIRC3 YBX3 BAG4 ADAMTS7 GBA1 GBP3 INPP5K TRADD RELA BRCA1 SFRP1 GATA3 CD58 NR1D1 TANK HYAL3 CACTIN HYAL2 ADAMTS12
CCL5 GSDME CIB1 RIPK1 NKX3-1 PYCARD DAB2IP HMHB1 NFKB1 ZC3H12A PID1 IKBKB ZFP36 ZFP36L1 SIRT1 CHUK ZFP36L2 HYAL1 NFE2L2 ANKRD1 CXCL8 DCSTAMP

Further genes annotated to more specific terms (42):
A0A1D5Q862, ACTN4, AIM2, BIRC2, CARD14, CD70, COMMD7, COMMD8, EDA2R, FAS, FOXO3, ILK, JAK2, LOC712324, NFKBIA, NR2C2, NSMAF, PLVAP, PTK2B, RRAGA, ST18, STAT1, TIFA, TNF, TNFRSF11A,
TNFRSF13C, TNFRSF17, TNFRSF18, TNFRSF1A, TNFRSF1B, TNFRSF4, TNFSF11, TNFSF13B, TNFSF18, TP53, TRAF1, TRAF2, TRAF3, TRAF3IP2, TRAF5, TRAF6, TXNDC17

GO term: cellular response to tumor necrosis factor
Any process that results in a change in state or activity of a cell (in terms of movement, secretion, enzyme production, gene expression, etc.) as a result of a tumor necrosis factor stimulus.
Identifier: GO:0071356
Synonyms: cellular response to TNF
Parent terms: is a response to tumor necrosis factor; is a cellular response to cytokine stimulus
Child terms with annotated genes: tumor necrosis factor-mediated signaling pathway (50)
